# secretion

Organism: Arabidopsis thaliana
Source: Gene Ontology annotations
Aspect: biological process
Evidence codes: IMP mutant phenotype

The controlled release of a substance by a cell or a tissue.

Genes annotated directly (1):
- AT2G20830 (folic acid binding / transferase): acts upstream of or within positive effect, IMP PMID:35637390

Further genes annotated to more specific terms (76):
- AT1G09330 (golgi apparatus membrane protein-like protein ECHIDNA protein)
- AT1G10180 (LOW protein: exocyst complex component-like protein)
- AT1G10385 (Vps51/Vps67 family (components of vesicular transport) protein)
- AT1G18740 (ROH1, putative (DUF793))
- AT4G29070 (Phospholipase A2 family protein)
- AT5G20165 (kish-A-like protein)
- AT5G41950 (Tetratricopeptide repeat (TPR)-like superfamily protein)
- AT5G59840 (Ras-related small GTP-binding family protein)
- cwINV4 (cell wall invertase 4)
- DAW1 (Transducin/WD40 repeat-like superfamily protein)
- emb2410 (embryo defective 2410)
- ESP
- EXO70A1 (exocyst subunit exo70 family protein A1)
- EXO70A2 (exocyst subunit exo70 family protein A2)
- EXO70A3 (exocyst subunit exo70 family protein A3)
- EXO70B1 (exocyst subunit exo70 family protein B1)
- EXO70B2 (exocyst subunit exo70 family protein B2)
- EXO70C1 (exocyst subunit exo70 family protein C1)
- EXO70C2 (exocyst subunit exo70 family protein C2)
- EXO70D1 (exocyst subunit exo70 family protein D1)
- EXO70D2 (exocyst subunit exo70 family protein D2)
- EXO70D3 (exocyst subunit exo70 family protein D3)
- EXO70E1 (exocyst subunit exo70 family protein E1)
- EXO70E2 (exocyst subunit exo70 family protein E2)
- EXO70F1 (exocyst subunit exo70 family protein F1)
- EXO70G1 (exocyst subunit exo70 family protein G1)
- EXO70G2 (exocyst subunit exo70 family protein G2)
- EXO70H1 (exocyst subunit exo70 family protein H1)
- EXO70H2 (exocyst subunit exo70 family protein H2)
- EXO70H3 (exocyst subunit exo70 family protein H3)
- EXO70H4 (exocyst subunit exo70 family protein H4)
- EXO70H5 (exocyst subunit exo70 family protein H5)
- EXO70H6 (exocyst subunit exo70 family protein H6)
- EXO70H7 (exocyst subunit exo70 family protein H7)
- EXO70H8 (exocyst subunit exo70 family protein H8)
- EXO84B (exocyst complex component 84B)
- GDU1 (glutamine dumper 1)
- GDU3 (glutamine dumper 3)
- KEG (protein kinases;ubiquitin-protein ligase)
- PLA2-ALPHA (Phospholipase A2 family protein)
- PLA2-BETA (phospholipase A2-beta)
- PLA2-DELTA (Phospholipase A2 family protein)
- PLA2-GAMMA (Phospholipase A2 family protein)
- RAB6A (Ras-related small GTP-binding family protein)
- RAB8 (RAB GTPase homolog 8)
- RAB8C (RAB GTPase homolog 8C)
- RABE1c (RAB GTPase homolog 8A)
- RABE1e (RAB GTPase homolog E1E)
- SEC10 (exocyst complex component sec10)
- SEC10b
- SEC15A (exocyst complex component sec15A)
- SEC15B (exocyst complex component sec15B)
- SEC3A (exocyst complex component sec3A)
- SEC3B (exocyst complex component sec3B)
- SEC5A (exocyst complex component sec5)
- SEC5B (Exocyst complex component SEC5)
- SEC6 (SEC6)
- SEC8 (subunit of exocyst complex 8)
- SECE1 (secE/sec61-gamma protein transport protein)
- SHD (Chaperone protein htpG family protein)
- SPS1F (sucrose phosphate synthase 1F)
- SPS2F (sucrose phosphate synthase 2F)
- SWEET9 (Nodulin MtN3 family protein)
- SYP111 (syntaxin of plants 111)
- SYP112 (syntaxin of plants 112)
- SYP121 (syntaxin of plants 121)
- SYP122 (syntaxin of plants 122)
- SYP123 (syntaxin of plants 123)
- SYP124 (syntaxin of plants 124)
- SYP125 (syntaxin of plants 125)
- SYP131 (syntaxin of plants 131)
- SYP132 (syntaxin of plants 132)
- SYP42 (syntaxin of plants 42)
- SYP43 (syntaxin of plants 43)
- SYP61 (syntaxin of plants 61)
- SYTB (Calcium-dependent lipid-binding (CaLB domain) family protein)

Identifier: GO:0046903
Parent terms: is a transport
Child terms with annotated genes: icosanoid secretion (5); secretion by cell (67); nectar secretion (4)
